urea cycle
Drosophila melanogaster, Gene Ontology annotations

The sequence of reactions by which arginine is synthesized from ornithine, then cleaved to yield urea and regenerate ornithine. The overall reaction equation is NH3 + CO2 + aspartate + 3 ATP + 2 H2O = urea + fumarate + 2 ADP + 2 phosphate + AMP + diphosphate.

Identifier: GO:0000050
Synonyms: ornithine cycle; urea biosynthesis; urea biosynthetic process
Parent terms: is a biosynthetic process; is a urea metabolic process
Aspect: biological process
Evidence codes: IEA electronic annotation

Genes annotated directly (2):
- Ass (Argininosuccinate synthase): involved in, IEA
- arg (arginase): involved in, IEA
